Organism: Drosophila melanogaster
Source: Gene Ontology annotations
Aspect: biological process
Evidence codes: IEA electronic annotation; ISS sequence or structural similarity; NAS non-traceable author statement

Genes annotated directly (5):
- EloA (Elongin A): involved in, NAS PMID:24204884
- EloB (Elongin B): involved in, NAS PMID:24204884
- EloC (Elongin C): involved in, NAS PMID:24204884
- Psf2 (Partner of Sld Five 2): involved in, ISS
- Spt5 (Spt5): involved in, IEA

Complexes and other annotated entities (1):
- Elongin transcription elongation complex: involved in, NAS PMID:24204884

Further genes annotated to more specific terms (38):
ash2, bin3, Cdk12, Cdk9, Cf2, CG6220, CG8569, CtBP, CycK, CycT, Dpy-30L1, Eaf, ear, fs(1)h, Hand, Hcf, Hexim, hyx, Iswi, Larp7, lilli, Mef2, Mnn1, Nelf-A, NELF-B,
Nelf-E, Rbbp5, Sbf, snRNA:7SKa, spt4, su(sable), Su(Tpl), TfIIFalpha, TH1, tou, trx, Wdr82, wds

GO term: regulation of DNA-templated transcription elongation
Any process that modulates the frequency, rate or extent of transcription elongation, the extension of an RNA molecule after transcription initiation and promoter clearance by the addition of ribonucleotides catalyzed by a DNA-dependent RNA polymerase.
Identifier: GO:0032784
Synonyms: regulation of DNA-dependent transcription, elongation; regulation of DNA-templated transcription, elongation; regulation of transcription elongation, DNA-dependent
Parent terms: is a regulation of DNA-templated transcription
Regulates: regulates DNA-templated transcription elongation
Child terms with annotated genes: negative regulation of DNA-templated transcription, elongation (15); positive regulation of DNA-templated transcription, elongation (22); regulation of transcription elongation by RNA polymerase II (32); regulation of transcription elongation by RNA polymerase I (3)
